Organism: Homo sapiens
Source: Human Reference Atlas ASCT+B tables
Organ: allen brain
References: Siletti, Kimberly et al. 2022. "Transcriptomic diversity of cell types across the adult human brain." bioRxiv. https://doi.org/10.1101/2022.10.12.511898; https://doi.org/10.1101/2022.10.12.511898

Gene markers (4):
ATP10A, FHIP1A, ERG, PCSK6

Cell type: Misc_116, allen brain
Located in: cerebral cortex
